# glucosaminyl-phosphatidylinositol O-acyltransferase activity

Organism: Candida tropicalis MYA-3404
Source: Gene Ontology annotations
Aspect: molecular function
Evidence codes: IEA electronic annotation

Catalysis of the reaction: 6-(alpha-D-glucosaminyl)-1-(1,2-diacyl-sn-glycero-3-phospho)-1D-myo-inositol + fatty acyl-CoA = 2-acyl-6-(alpha-D-glucosaminyl)-1-(1,2-diacyl-sn-glycero-3-phospho)-1D-myo-inositol + CoA.

Genes annotated directly (1):
- GWT1 (glucosaminyl-phosphotidylinositol O-acyltransferase): enables, IEA

Identifier: GO:0032216
Synonyms: glucosaminyl-phosphotidylinositol O-acyltransferase activity
Parent terms: is a acyltransferase activity, transferring groups other than amino-acyl groups
